Compound: WAY-624671
Species: Homo sapiens
Database: Probes & Drugs

Targets (4):
- RAB9A (RAB9A, member RAS oncogene family): biochemical pActivity 5.45
- RORC (RAR related orphan receptor C): biochemical pActivity 4.9
- SMN1 (survival of motor neuron 1, telomeric): biochemical pActivity 4.6
- NPC1 (NPC intracellular cholesterol transporter 1): biochemical pActivity 5.5
